Gene-disease associations from all sources, text mining included, DisGeNET
Organism: Homo sapiens

PITUITARY HORMONE DEFICIENCY, COMBINED, 6: OTX2
PITUITARY TUMOR 3, GROWTH HORMONE-SECRETING, SOMATIC: GNAS
PLASMA TRIGLYCERIDE LEVEL QUANTITATIVE TRAIT LOCUS: ANGPTL4
PLATELET ABNORMALITIES WITH EOSINOPHILIA AND IMMUNE-MEDIATED INFLAMMATORY DISEASE: ARPC1B
PLCG2-associated antibody deficiency and immune dysregulation: PLCG2, IL1A, IL1B
POIKILODERMA, HEREDITARY FIBROSING, WITH TENDON CONTRACTURES, MYOPATHY, AND PULMONARY FIBROSIS: FAM111B
POLG mutation: POLG, ATP6, OPA1
POLYCYSTIC KIDNEY DISEASE 3 WITH POLYCYSTIC LIVER DISEASE: GANAB
POLYCYSTIC KIDNEY DISEASE 3 WITHOUT POLYCYSTIC LIVER DISEASE: GANAB
POLYCYSTIC KIDNEY DISEASE 5: DZIP1L
POLYCYSTIC KIDNEY DISEASE 6 WITH OR WITHOUT POLYCYSTIC LIVER DISEASE: DNAJB11
POLYCYSTIC LIPOMEMBRANOUS OSTEODYSPLASIA WITH SCLEROSING LEUKOENCEPHALOPATHY: TYROBP, TREM2, C9orf72
POLYCYSTIC LIPOMEMBRANOUS OSTEODYSPLASIA WITH SCLEROSING LEUKOENCEPHALOPATHY 2: TREM2
POLYCYSTIC LIVER DISEASE 2 WITH OR WITHOUT KIDNEY CYSTS: SEC63
POLYCYSTIC LIVER DISEASE 3 WITH OR WITHOUT KIDNEY CYSTS: ALG8
POLYCYSTIC LIVER DISEASE 4 WITH KIDNEY CYSTS: LRP5
POLYCYSTIC LIVER DISEASE 4 WITH OR WITHOUT KIDNEY CYSTS: LRP5
POLYCYSTIC OVARY SYNDROME, SUSCEPTIBILITY TO: CAPN10
POLYDACTYLY, POSTAXIAL, TYPE A6: ZNF141
POLYDACTYLY, POSTAXIAL, TYPE A7: IQCE
POLYDACTYLY, POSTAXIAL, TYPE A8: GLI1
POLYDACTYLY, PREAXIAL II (disorder): LMBR1, SHH, ZRS, PDSS1
POLYENDOCRINE-POLYNEUROPATHY SYNDROME: DMXL2
POLYGLUCOSAN BODY MYOPATHY 1 WITH OR WITHOUT IMMUNODEFICIENCY: RBCK1, RNF31
POLYGLUCOSAN BODY MYOPATHY 2: GYG1
POLYMICROGYRIA, BILATERAL PERISYLVIAN, AUTOSOMAL RECESSIVE: ADGRG1
POLYMICROGYRIA, BILATERAL TEMPOROOCCIPITAL: FIG4
POLYMICROGYRIA, PERISYLVIAN, WITH CEREBELLAR HYPOPLASIA AND ARTHROGRYPOSIS: PI4KA
POLYOSTOTIC FIBROUS DYSPLASIA, SOMATIC, MOSAIC: GNAS
POLYPOSIS SYNDROME, HEREDITARY MIXED, 1: GREM1, BMPR1A, SCG5, FMN1
PONTINE TEGMENTAL CAP DYSPLASIA: COX8A, NPHP1
PONTOCEREBELLAR HYPOPLASIA TYPE 3 (disorder): PCLO, TP53
PONTOCEREBELLAR HYPOPLASIA TYPE 4 (disorder): TSEN54
PONTOCEREBELLAR HYPOPLASIA, TYPE 10: CLP1
PONTOCEREBELLAR HYPOPLASIA, TYPE 11: TBC1D23
PONTOCEREBELLAR HYPOPLASIA, TYPE 12: COASY
PONTOCEREBELLAR HYPOPLASIA, TYPE 1B: EXOSC3, VRK1, EXOSC8, SULT2A1, ZAP70
PONTOCEREBELLAR HYPOPLASIA, TYPE 1C: EXOSC8
PONTOCEREBELLAR HYPOPLASIA, TYPE 1D: EXOSC9, VRK1
PONTOCEREBELLAR HYPOPLASIA, TYPE 2E: VPS53
